Rarg
Mus musculus (genes given as human orthologs), Harmonizome dataset JASPAR Predicted Mouse Transcription Factor Targets 2025

retinoic acid receptor, gamma. This gene encodes a retinoic acid receptor that belongs to the nuclear hormone receptor family. Retinoic acid receptors (RARs) act as ligand-dependent transcriptional regulators. When bound to ligands, RARs activate transcription by binding as heterodimers to the retinoic acid response elements (RARE) found in the promoter regions of the target genes. In their unbound form, RARs repress transcription of their target genes. RARs are involved in various biological processes, including limb bud development, skeletal growth, and matrix homeostasis. Alternatively spliced transcript variants encoding different isoforms have been found for this gene. [provided by RefSeq, Aug 2011] (NCBI Entrez Gene Database, 5916)

Link: https://ncbi.nlm.nih.gov/gene/19411
Set type: transcription factor
Association: target gene-transcription factor associations predicted using known transcription factor binding site motifs
Measurement: association by computational motif search

Genes (2500):
SPIN2B, SYCP3, PRAMEF7, VN1R5, ZNF34, DEFA6, PRL, H2AL3, FBXW12, OR5P2, OR8K3, KLK1, ALYREF, OR2AG2, MSANTD5, OR4B1, KRTAP4-5, CLDN34, MRGPRX1, OR4C15, CYP3A5, MAGEA10, OR5B3, OR4C6, EIF1AY,
SPOP, CD300LF, ZNF429, GZMB, SSX4B, OR4A16, RDH16, SLC22A9, KRTAP10-11, TAS2R14, CISH, OR8G5, TRIM5, AADACL4, IFNA7, SEC14L3, RBMY1D, SERPINB9, LILRB5, KRTAP4-3, TCL1B, VN1R4, GBP6, LOC107987479, LY6S,
HILPDA, APOL3, OR5H15, ZNF845, OR5AN1, FPR2, SIRPB1, KLRC1, MAGEB6, FAM9B, PCDHB5, C1QTNF5, OR4X2, CES2, OAS1, OR14C36, OR10AG1, BGLAP, OBP2B, CES1, OR8H3, LRRTM1, TINAG, SERPINB6, PHF11,
RNF26, AKAP17A, RNASE3, SPRED2, HSD3B1, OR10A3, CSTA, AOC1, IL11RA, OR9I1, SLC38A1, ZNF780A, GSDMA, SPNS1, PRSS2, OR10AD1, OR4K15, CYP4F2, PKLR, ITGAL, SULT2A1, SERPINA3, RASGRP3, SPATA31F1, ATAT1,
MNDA, UGT1A7, CD200R1, H4C15, MRPS17, REG1B, TAS2R10, TNFRSF21, ATP1A4, SERPINA1, CLEC2D, IFT70B, POTEA, OR2A1, OR5T2, OR2T5, LRP12, CYP4F12, CXCL3, ERLIN2, KRTAP4-1, OR5K4, SLC60A2, ACAD10, MMACHC,
CD209, ALDH1A1, BCL2A1, ACOT1, DNAH7, OR4C46, CYP4F8, ZNF791, SLCO1A2, UBASH3A, OR5K3, NEGR1, SGPP2, SPTBN4, ZNF233, CCL21, OR2H1, USP35, OR11H7, MMP1, IL22, LY6L, PMPCB, HSPE1, SLFN12L,
KRT33A, MS4A6A, OR5AC2, SAXO5, OR7E24, OR2Y1, ERMARD, REG1A, PLIN4, H2AB2, TSPAN32, NUDT16, PLA2G4E, UCHL3, C1S, OR52N2, PRR23B, KCTD21, ZNF724, TPGS1, RXFP4, NLRP1, SLC48A1, NAT8, SGK3,
NLRP4, KANTR, OR7G2, PPP1R2B, IRGM, IPCEF1, TCEAL6, ZNF747, KRTAP5-11, DEFB4B, TPSB2, PRDX5, OR2D2, KLK15, DYNLT2, CD207, CBR1, ZNF260, S100A8, OR2A14, OR7G1, GDNF, ISOC2, ACKR1, OR5D18,
THTPA, NLRP9, CCDC42, LCE5A, RAG2, DDTL, ITIH5, PNKD, ACOT9, SPSB2, ACRV1, SPAM1, LAMTOR5, GSTM1, SP8, CHIA, H2BC13, KCNK15, CCL27, ST20-MTHFS, HRNR, UNC13D, SPMIP2, SLC6A11, MEIKIN,
MEX3D, OR2AK2, C4A, SOAT2, OR5V1, OR4D10, CDC34, DQX1, HNRNPC, OR9K2, PCDHB4, AKR1B10, WNT8A, ACP4, OR4C3, DNMT3B, NOM1, OR5P3, FAM177A1, EPHA2, BLVRB, LMBR1, ERVFRD-1, FZR1, RTL8C,
GIPR, ZFAT, CXXC1, UBE2Z, TAGAP, AKAP9, MTFR1, OR10G9, DEFB132, TNFRSF10D, PDE6G, DPEP2, PPP2R3C, SHBG, OR10A2, BRDT, DIRAS1, OR52A5, SLC35F2, SLC39A13, RPS14, PLPPR3, KRTAP5-2, CTAG1B, LRRC3C,
CARD14, MCRIP2, DCAF12L2, CCR1, CDC5L, PIP5KL1, PCDHA9, ZFP37, DMTF1, AFG1L, LDHD, PAM16, CYP2J2, APH1B, TAS2R13, CLEC4C, KLRB1, CS, EFCAB13, MAPRE2, ZC3H12B, HAUS1, ATP5F1A, KRTAP13-3, OR14A2,
PSMB11, ZNF561, UFM1, AP5S1, TBC1D2B, NLGN4Y, TRMT10A, DNAAF6, TOX4, IL1R2, HSP90B1, KCNE3, ASPDH, GPR55, SOS1, TMEM74B, SNX27, USP7, CELA3A, ZBTB43, ZFPM1, HMG20B, ACAA1, RFC2, RAB25,
FMR1NB, LPIN2, QRFPR, TLR5, PDZK1IP1, ZNF169, TIMP3, RAD54L, HHATL, TRMT112, PPP1R21, FICD, PXMP4, DSG2, ATP1A3, TCF7L2, C6orf89, ADH6, ANTXRL, NIPSNAP3A, CREB1, TXN2, TNFRSF14, OR3A1, CDH19,
SLC23A1, CCNI, XRCC4, TTPAL, WDFY4, CHCHD6, BPIFA1, WFDC1, NPAS2, OR1A2, HSD17B8, TANK, TCAIM, EXOC3L2, TM6SF2, KCTD11, ZNF775, OR7A17, KRTAP3-3, H2AC4, HOOK3, LYNX1, LTF, ITCH, AREG,
PIKFYVE, LRTM3, RASSF3, EXT2, KIAA0586, OR2AJ1, ZYG11B, HPD, OR56A4, HFE, WDR54, SHROOM1, HACD4, TTC23, MYO7A, OR5F1, ANKRD37, KIN, ATP5F1C, TFF1, PTGIR, DUSP28, VTA1, EEF1A2, FMO4,
S100A9, NOL6, DSG1, VPS72, CDHR5, RAMAC, TRIM16, TTC36, FER1L5, FAM170B, CAPRIN1, TAAR2, CYP24A1, SENP2, SNRPA1, DSC3, ARHGAP19, MRPL46, TBC1D9B, SLC35A5, CLSPN, OR4F15, OTUD7A, MLST8, MRPS11,
SDSL, STYX, SLC51A, TOPAZ1, WFIKKN1, TYR, PM20D1, SYTL4, WARS2, TMEM92, PPP1R14D, SLC12A1, ZPLD1, RNF7, TAOK3, WNT16, SYT12, SMYD5, MAGEC3, VSIR, TRMT61A, BEX4, ZNF507, MYO15B, GTPBP6,
UNC50, COA5, IER2, EVC2, EMX1, LCN6, HMMR, NDUFAB1, SAXO1, ARL3, ZC3H14, CPNE2, TSPAN4, PDE4A, CTSC, DDX59-AS1, RBBP7, PLEKHM1, POMGNT1, OR2T7, DNAJC8, NANOS3, UXT, CPSF6, OR1N1,
TRIM6-TRIM34, LHFPL3, PLSCR1, CYP17A1, CCDC120, LAMP1, OR5A1, GARIN5A, ENTPD4, WWP1, L1TD1, CLDN1, KCNH8, CFAP161, FLYWCH2, ANKS3, DNAAF8, SPON2, STMN2, FGF23, SLC12A6, PLA2G4F, CXCR2, DPH1, MEDAG,
OR5L1, DPAGT1, AGTR2, HSPA12B, ASB14, SLC17A2, TMT1A, PGAP1, TIRAP, SNW1, ECI2, OR10K1, DDO, PLG, HRC, STARD4, IFIT2, TYW5, MOGAT2, OTOGL, SYCP2L, GADD45GIP1, TMEM270, LRRC69, MGAT4D,
MDFIC, SCO2, OR6B3, ST8SIA3, MRPL13, VWA5A, WDR83OS, TMBIM1, TOE1, CTTNBP2NL, TEX47, PSMD6, LRIG3, CIB2, CCL3, CES3, PDP2, INPP5F, SPMIP1, PIR, DDI2, SAP30BP, LAMC3, ABCD1, SLC25A2,
SOX30, OR9G9, LZIC, NMNAT1, JAGN1, KHDC1L, OR8B12, KIAA1958, PPM1H, OR1N2, LHFPL6, CAPN13, LPAR2, ARHGAP45, ZCCHC12, SPMIP11, DMAP1, OR51T1, PCK1, TFDP2, SKIC2, CDH24, CRB2, TRIM27, GPNMB,
PPP1R27, SLC25A45, DCUN1D1, TP53RK, ANG, TIMM9, PNLIPRP2, WAS, SMAD5, OR4F17, TEX13B, AIPL1, IL9R, SLC24A4, CHGA, COX6A2, TM2D3, PLSCR3, PGF, REG4, IL23R, CSTB, TEDDM1, CFAP45, IL36B,
NR1I3, EHMT2, CFP, TMEM178A, SOX6, RPL35, EXOC6, SLC25A41, SERPINB3, ERH, TRPC5OS, IRX4, TGIF2LY, GPR34, HAS3, BTBD19, NABP1, RCAN1, HIGD1C, SERPINB1, OR5M9, CLDND2, PLA2G2A, KRT6C, CDC37,
GCNT3, AP2S1, SUPT20HL2, ZSCAN20, ACOXL, CEACAM18, SLC6A20, OR2W3, GPR141, COPS3, SLC6A1, OR1J4, FLII, SPINT4, ZNF853, RAPGEF2, ODF1, OR1I1, CHRNA2, MYOZ3, ZNF892, KIAA0040, RUSF1, MMP28, STING1,
AARS2, ASIC3, SLC4A4, BARD1, ATL3, MYCN, PNPLA6, PANK1, SNED1, NODAL, MAP2K5, DDX60, MMP12, GPRC6A, TSR1, POLRMT, DYNC1LI2, TLCD4, LCT, DNASE2, AMBP, OR7G3, FFAR4, NUDCD2, VIL1,
CCNDBP1, METAP1, PDPK1, LBP, TTF2, NDUFA9, SLC5A10, FRRS1, DRC10, TMEM160, NLGN1, CLCA4, CCDC8, RNFT1, PRR32, KRT16, WLS, ALDH16A1, CERS6, SLC38A6, TRMT5, CHCHD2, ABCD2, ITIH3, ARG2,
HOXB5, CACNA2D3, PADI1, CSF3R, DDX18, NAA50, ATP6V1A, HEXIM2, MAD2L1BP, PAQR7, TMBIM6, HAL, CLTRN, DKK1, USP49, SLC7A8, HSD17B7, XIAP, CDIP1, BOLA1, STOML3, SDF2, SUPT6H, SCGB1C2, NQO1,
RHOC, MFAP4, HCN1, TPK1, CYP2F1, GPR161, GJA4, FCRLA, SPICP3, IL16, CABP2, KRTAP26-1, KCNK9, PSTPIP1, AHDC1, PRPH2, SLC26A5, SULT1E1, DCT, IL6ST, TBL2, RPL36, KRTAP16-1, SCUBE2, FBXO9,
OR8K5, PXDN, SLC27A1, LRGUK, CDCA4, VPREB1, CIRBP, JMJD1C, GBP5, FOXL3, CHMP2A, PFKFB1, MRPL30, TRAK2, TMEM72, KLHL15, SLC34A1, PLAT, FOXC1, TNFAIP1, IFT20, CIB4, TOGARAM1, TRMT9B, KBTBD4,
NDUFS3, ITGA3, RETNLB, TIGIT, TDO2, BAG3, ZFP41, SNRPA, ACTMAP, CARD11, DNAJC5B, MAIP1, CT45A10, KRT35, MFSD8, ABHD18, ALDH3B2, PEX39, MS4A10, ALDH1L1, SLC7A6, TIMM17A, IDI2, DMWD, TPST1,
SLC35B2, ABCB1, ANO5, EBF4, COQ10A, HMCN1, SLC17A8, SEMG2, AHNAK2, DISP1, SIKE1, ACOX1, TEN1, SLC17A7, PPP2CA, POLR2L, ZG16B, ZIC3, KRT27, TINAGL1, NUP160, SMIM20, TEPSIN, SSTR5, SPINK9,
ACSM1, FAM151B, IL21, TET3, BCAP31, OR51C1, KCNG2, PPIH, ORM2, DYNLT1, MUTYH, DDAH2, SH3D19, PPP2R5B, SMOX, CFAP99, SPG21, ADGRG3, MTERF1, MTA1, CCNT1, MTNAP1, ERAS, LETM1, SGTA,
BCAN, CLSTN1, TSBP1, UPK3B, PAK1IP1, ZNF143, FAM193B, ELF4, PHOSPHO2, CFAP210, KY, QRFP, OR56B4, ZMPSTE24, FUCA1, SRRM2, CORO7-PAM16, OR2C1, ACTC1, NFU1, ASPHD2, SARM1, CPTP, INTS11, RTP3,
NSG1, SPMIP8, PRSS55, RBMXL1, SYCE2, HECTD2, GLS2, GRIK5, OR5BS1, ATP5MC3, WRN, DEFB125, HAVCR1, GCGR, PSMF1, RECQL5, USP32, SEPSECS, IGFBP2, PRRX1, CRADD, MDN1, ARL6, CEACAM21, CHCHD4,
NMRAL1, C1RL, OR2L13, RAD21, TRIM47, HEMK2, HOXA10, RNF212, DNPEP, PLCXD3, SND1, MIDN, DIAPH1, GRK3, GFY, MRPL34, TKTL1, EIF5A2, C1R, CYLD, C8A, PARP10, CHORDC1, RYR1, OXNAD1,
LRIT3, SLC38A8, DHX40, TMEM8B, FAM221B, SHD, XBP1, ICA1, OSBPL8, SPATA9, OR4C45, C5, TELO2, CYP2A7, ELOF1, ART4, RIIAD1, MTARC2, TDRD9, TOLLIP, TLE2, SLC11A1, PRR19, PRRC1, CCM2,
NANOS2, GALP, CLDN7, SOAT1, BCR, REP15, CSN1S1, BLTP3B, CRIP2, PRNP, CASQ1, JKAMP, ATP6V0A1, PLPPR2, SCGB3A2, STX17, KLHL42, SIL1, VWC2, ABI3, HTR1A, EGFR, AK1, ZNF512B, GIMAP6,
CUL2, CIMAP1D, NFATC3, VAV1, CFB, NECTIN1, BRINP3, CLEC10A, NECAB3, CTDSPL2, NAPSA, PPP1R1C, ABCB11, FOXO4, FOXN4, MSGN1, UBL5, PLD3, USP28, DHRS7, OR5AL1, ADAT3, CLEC16A, MYO10, PPP1R3G,
NYX, NOXRED1, GSTK1, NELFE, NR1D2, KLHL26, S100B, UGT1A6, LRRC66, CRB3, PKM, CCDC33, MAPRE3, CLDN14, TIPRL, CDY2A, RIBC1, NUDT19, TGFBR1, MTX1, CWC27, UGT1A3, NLRP6, SSH1, CRISP3,
USP11, DSPP, UBQLN3, FGF16, TRIM56, ACMSD, OR7D4, OR52R1, MED12, DDX19A, PCDHGA10, TPCN2, KIF2B, LDLR, STX18, OR10Q1, CEP112, ZMYND15, GJA5, OR51Q1, PCSK1, DYDC2, ADCY7, RAB33B, EIF1,
OR8D2, CWC22, OR5K2, TOM1, KCNJ14, TMEM278, ZFR2, AGPAT5, CFAP57, EBNA1BP2, MUC3B, GALC, H1-3, CDH17, ABCC12, NUDT18, MYH6, SDR39U1, PALMD, GALNT2, PROP1, CUL4B, ATG3, CDH23, CALCOCO2,
GPSM3, PDCD1, DPEP3, CDCA2, HEPHL1, STRA6, GPR35, TUBA3C, SPATA31D4, TUBGCP6, DDX11, CYCS, UQCR10, TRPM5, ATG10, TIGAR, MRPL42, CAMKK2, SMUG1, SSTR4, RMC1, XKR6, SCD, RIBC2, SMC1B,
CORIN, GALE, CDKL5, AHCTF1, BTK, FKBP6, CRYBA4, EDARADD, LRFN4, CILP, NPY1R, TPM2, SSR4, IDH3G, NFKBIL1, OR5M3, FXYD2, MIPEP, ZNF148, FBXO3, OR4S2, PIP4K2C, PEX11G, DCAF17, ADAM20,
PIH1D1, MCOLN3, CDX1, HMGCR, INPP4A, METTL8, TBXA2R, PIAS2, SLC6A12, SUN1, NIPAL4, SPART, KLHL28, TRIM23, GPR68, BMX, NME6, SLC5A12, FKBP11, OR10X1, HELZ2, RAC2, USP47, ATP6V0B, MFGE8,
WFDC8, COL15A1, TKFC, SLC25A23, MRPL58, OR11A1, PRR5, TAS2R46, IKBKB, LOC105378220, TRIP6, GPR142, CNTD1, CCDC91, PCDHA2, SMPDL3A, AADAT, GNPDA1, CD300C, CDK11A, VWA3B, OXCT2, GNG11, LRRC63, CAAP1,
DOT1L, RNF148, PHACTR1, HOXB8, NAGK, MTHFD2, KRT25, CCDC66, ALX4, ARHGEF7, TMEM179B, ARPC5L, CDO1, KLHL32, NEUROG1, RBBP8, MAFK, LRP5, TFCP2L1, GPAT4, AQP3, SEC24C, UGT2A1, PAQR5, MROH2A,
SOHLH1, OR4X1, OR10H2, PCBD1, TRIM31, TNFRSF1A, HSPB9, TRMT2A, RANBP1, GOT2, MIEF2, CCDC28B, CATSPERT, TNIP1, CPXCR1, KRT5, PLCH1, ZNF566, MRPS25, OR56B2, RNASE12, GBP4, RNF32, SPINT1, AIFM2,
ATXN2, PCDHA5, CPT1A, AOC3, METTL6, CCDC178, NKPD1, TTLL7, STK4, LLGL1, ASMT, AQP8, LRRC38, IL6R, SRRT, EPN1, OR4E2, ZNF358, ANTXR2, MPL, SLC30A3, SEC14L4, GALNS, PAQR8, RSU1,
HDAC8, HCAR1, GMFB, SLC67A2, AQP7, PLXNA2, LRRC55, AVPR2, BCL11B, P2RY2, DUSP19, NUP35, HADH, TTLL4, KMT5A, LRP6, GPR179, DSCAM, CHRM5, COX6A1, PPP1R2C, MAGOHB, DNAH6, HACL2, EFEMP2,
AURKC, FGF6, SLC22A3, APRT, CAPSL, XPNPEP1, PREB, COA3, UTP25, ADRA1D, PLCB2, VGLL1, ZFP2, GK, DECR1, SCAMP5, UMOD, LGALS3, BANF2, TPRA1, TRAPPC8, H1-8, ACHE, OR10Z1, PKN1,
TMEM167A, COX20, MAP3K8, STRA8, CCL23, ERICH6B, ZMYM4, LAMP2, FTL, KICS2, RNASE9, CIMIP7, CRACD, WNT10A, AQP6, TFF2, VPS35L, CFAP46, TP53TG5, GGCT, NFE2L1, RAB11FIP1, WFDC11, NMRK2, NINJ1,
NDUFB11, SPEM3, USH1G, ZBTB22, TAPBP, CLDN4, MAPK1IP1L, PPP2R2D, SMIM19, SLC20A2, MSANTD4, MCTP1, GAB3, ACR, WFDC9, NLRP14, PPIL6, SPATA17, NICOL1, HOMEZ, KCNJ9, DYNLRB1, PDE4C, HSD17B14, FBXO39,
BTBD17, EPPIN, CAPN5, MRPL38, PTAR1, CWF19L1, FDFT1, ATG4A, STARD6, NXF2, CST3, GTF3A, GPR83, SULT1B1, SPAG5, ZC3H10, MAP10, VRK1, CLEC1B, ASB9, GPRC5D, CYYR1, PUM2, TNFSF18, MZB1,
RAD50, KNCN, AP1G1, HPX, COX7A2, XAF1, OR51E2, ANKRD2, RABGEF1, ANKRD13D, SHQ1, PCYT1A, GPR155, BYSL, MYDGF, RSL1D1, HAAO, PHLDB2, FAN1, RRP9, KCNJ16, ATP13A5, PLPP1, OR6F1, CLDN25,
TMEM147, KLF8, CCNB2, WDR5B, WFDC10A, FKBPL, TBC1D21, COX5B, MAP3K21, GLYAT, SRPK2, SH2D3C, AGBL5, SHFL, LHCGR, KRT71, COQ8B, MAGEB5, TM7SF2, ANXA5, GMPPA, PDSS1, VIPAS39, USP44, BTBD2,
DUSP21, NAA10, ARHGAP4, CROT, KLK4, ZMYND8, GPR63, PRX, PARD3, GDE1, GDF3, IL18RAP, PICK1, COQ4, UTS2, PRR27, FBXO41, H1-6, ZNF462, CRTAM, KASH5, CETN2, PTPMT1, ACTL9, OIP5,
NUSAP1, EXPH5, GPR26, HAS2, AKAP3, MBD6, MRPL4, HSP90AA1, DCST2, OCM, B4GALT2, CBX7, PYROXD1, ROBO2, PIF1, ADAMTS2, SUSD6, ADCK5, TUBB4B, GNG3, IQSEC2, ZDHHC18, CFAP141, ALKBH6, NDUFAF8,
CFAP100, FABP9, MED15, GPATCH3, TSHZ2, PPM1M, GPRIN2, ATG101, E2F5, PFDN4, CLTA, MSH4, DMAC1, TP53INP1, ZNF629, CTBP1, ACCSL, ECHDC1, EPS8L1, CA3, PTPN20, CFAP54, ARMC3, PRKD3, GJD4,
ZUP1, CEP350, TF, HBZ, SLC16A13, F12, XPC, LSM3, GREM2, ILF3, KIR2DL4, LYPD4, DMRTC2, UCP3, ANO2, TEX35, TMCO2, SLC15A1, DEFB118, LOC112694756, GRK1, ZFP92, TRAPPC6B, KRTAP4-12, MPZ,
GDPGP1, CIB1, UNC119, ASPN, ADAMTS13, ROMO1, LENG9, SHF, PRELID2, AGGF1, COL2A1, APMAP, ZDHHC19, PLEKHS1, TMEM208, CENPP, ARMCX5, GPRASP1, FOXG1, TYW3, HSD17B11, OR51F1, PGM2L1, CD177, SPDYE21,
B3GNT8, OR2AP1, TMEM45A, MVP, PODNL1, SPATC1L, LYN, CCDC200, CACNA2D4, CERS1, CIROZ, DPP3, ASPA, SPATA22, AGMO, IFT80, NCKAP1L, FGL2, KERA, SDHB, VMAC, BDKRB2, ZCCHC2, TMPRSS9, POLK,
RAD23A, SFTPD, B3GNT9, DHCR24, LASP1, GRID2, MSS51, PTH1R, FAM237B, ARL13A, SLC15A2, NXF3, CETN1, RGS22, ZNHIT1, ZNF652, UROD, SLC35B3, LY6G6F, TMEM229B, YWHAB, GATB, RAB1B, MEIS3, RAB7A,
MALRD1, MUC20, MYBPHL, PPY, SMARCAD1, ARX, MEGF11, LY86, GPBP1L1, FBXO25, MMGT1, BBS5, EIF4EBP1, OGDHL, SPATA45, ERRFI1, CDK19, UNG, RETN, ATAD3A, PLPPR4, SYCE3, TBX22, PCSK4, SARAF,
PCDHB16, LNX1, TSLIG3A, DNAJC5, THAP1, CCDC68, STMND1, MBOAT7, OCIAD1, PRUNE2, MIA3, KIF18A, METTL15, ZNF579, UNC93A, CNOT10, UGT2A2, ENTHD1, LMNB2, PPP6R3, GPR153, NANOS1, ADGRF3, INF2, MTRR,
TRAPPC12, JTB, ERICH2, PDZD9, SNRPN, TRAPPC6A, LIMK1, GUSB, RNF25, ECEL1, TUBB6, TUNAR, THOC2, OR6Y1, CXCL16, DGKB, CSPG5, CCDC93, RALY, SLC38A12, PEBP1, FABP3, ZNF697, FGF1, DUS1L,
ENTPD7, NKAIN4, C2CD4C, RHOD, ARHGEF6, ATP8A2, CSF2RB, VWA3A, NAXE, PIGR, EBPL, COX7B2, CDHR4, MED22, LCN12, MMEL1, OXCT1, DKK4, POC1A, SIGLEC1, SLPI, ZNF511, CFI, TEX9, LGALSL,
STC1, UQCC6, CNTROB, PARVA, RECK, PPA1, CRIPTO3, NDST3, LHFPL5, ZNF426, SDHAF1, BAIAP2L1, BRICD5, COX10, AEN, GPSM2, PEX2, TMEM120B, ADPGK, SSC4D, KLK6, STUM, USP53, IARS1, SUMF2,
ACTL6A, NHEJ1, SMC1A, IL10, ITIH1, EHMT1, MTLN, KCNA4, TRIM25, EPS8L3, NSD1, IGSF11, AARS1, REPS1, WBP1, EIF3F, DSEL, LMO3, LIN37, COPS2, CD300LD, OLFML2B, RPS6KA5, AWAT1, MX1,
SLAMF8, ANO3, KLK12, OR4D2, LRFN3, HESX1, EFCAB8, GML, PWP1, SPATA6L, PRSS41, SRP54, SERPINA12, ZNF274, OR5D3, TSKS, MICALL1, LRRC61, LDB2, DYTN, PDILT, MAPK8, AIG1, BUD13, FOXR1,
MRPS15, COLQ, NEK2, FHL5, H1-5, RWDD3, MLKL, INPP5D, KYNU, RAB6B, ZMAT5, FBXL18, TCEAL8, SLC1A7, ZAR1L, TRIM66, ABHD8, CLPTM1, PYCR2, GSTP1, SLC22A8, PTF1A, SLFN5, PCK2, NAALAD2,
PDE6C, PGGHG, AFF1, SLC61A1, RPL15, MALL, ABCC1, MED25, FAM25G, EHHADH, ZSWIM4, CHCHD1, VWF, SDC1, GNG8, SMIM47, CC2D2B, TTBK1, OR5D14, CPNE1, TOGARAM2, DDX27, AURKAIP1, SIRT2, OR7C2,
SFRP2, SPINK7, HEYL, ELOVL3, FFAR3, GPR119, MOB1A, GPR52, PRKCQ, TMEM171, ALG12, KCNF1, MAPK8IP1, NHLRC1, PRSS37, TNFRSF9, PARK7, INHA, SLC45A3, STIMATE, CTSG, CWF19L2, JAK1, PSMB10, GALNT12,
NDUFA5, ASB15, COL4A6, MBTPS1, APEX1, OSGEP, DYNLT4, PTPN13, CCNO, STXBP1, FAM110D, RNASET2, CCDC117, EYA4, PLEKHB2, MTG1, DIPK1C, SIPA1, NAGPA, ITFG1, PCDHA4, ARHGEF10, CLDN9, ERN2, SCYL3,
TRIM28, CDPF1, ANXA3, GPRC5C, MATN4, SLC25A47, IL3, YES1, SRRM3, LALBA, POLE2, ARTN, SPEM2, RPL4, CCL17, IER3IP1, OTOF, YJU2, MTA3, ABRACL, SMIM35, ABHD10, TIAM1, DUT, DOC2A,
ATP7A, CBLIF, RPL5, HMGCS2, KRT14, CNOT9, RFX3, FAABTP, RIPPLY2, TNNI3, CROCC2, PRR15L, TARP, TMEM82, MADCAM1, TNNI1, PLET1, IFNK, NUDT4, DCLRE1A, NHLRC2, PABPN1L, CEP41, CRLS1, SACK1E,
SPINK1, CIMIP2C, DRD4, TMEM207, CLCN4, CLEC5A, OTULIN, SEZ6, S1PR3, PPP1R42, ADAMTS18, PLAA, TYRP1, FSD1, RETREG3, TMEM161A, B3GLCT, PAX4, RFC5, DMBT1, CIMAP1A, SEC14L2, USP21, GADD45A, PSPN,
FCN1, SEC11C, OR56A3, TTC39A, PTPN22, PES1, SEC31B, CD2AP, NLRC4, CD164, ADORA2B, DRD3, SPPL2A, GARIN4, MED10, ZDHHC3, EXOSC7, HOXA7, FIGN, CCDC136, LRRC4, DEFB130B, FASTKD1, SLC2A7, IPO13,
ANGEL2, MPP3, SPRY4, GNG13, FOXI2, SPMIP6, LIPF, TMEM39A, UQCRFS1, PNMA8C, LCN2, HLA-DRA, ENPP7, PIGQ, NHLRC4, MARK4, FAAP24, SMPD2, IFT22, FOXJ1, TSPAN8, CA1, EPHX2, PPP4R1, ZBTB42,
TREML1, RHOU, SGIP1, RPN1, RNF112, SCAF1, SYNJ1, COQ9, CIAPIN1, SPAG4, SLC6A8, WDR17, MRPS35, IL13, DEFB105B, ARHGEF26, TMEM237, IFIT1B, APOC3, DCST1, ADAM18, MCF2L, GNRHR, C5AR1, SIAH1,
SAMSN1, S1PR4, COIL, CEBPE, PCDHA3, MYO7B, ATF6, RMDN2, SLC25A27, CYP39A1, MDM4, TOP1MT, SLC2A2, OBSCN, TPM3, OASL, SNTN, MCM5, ZDHHC21, TRMT44, RNF103-CHMP3, OSGIN2, MCTS1, LAMA1, TUBA8,
H1-4, NDUFB2, DHRS13, SGO2, SLC25A13, NAPRT, USP25, SLC35D2, GFM1, CDC6, PTGR2, ENPP6, TTC39B, INSRR, OSTC, SIGLEC16, ALKBH7, CD300LG, TRDMT1, MUS81, GLIPR1L1, EDN2, BTBD16, QSOX2, GRAMD4,
PABPC1L, TMEM190, ABHD14A, ALPP, WWP2, FABP1, ZPR1, CENPA, ASZ1, RIMBP3C, RASGRP1, G6PC1, RPUSD4, SIRAL1, ADAMTS9, SLU7, DEFB121, SLC25A39, TTLL8, CCL28, CNPY4, TAF6, E2F2, DPYD, CLCNKA,
CHD1L, MYO1G, TIAM2, IKBIP, LEFTY1, GPC2, STAG3, CBX1, HEATR3, AICDA, HS3ST3A1, PHGDH, FAM135A, KDELR2, TGM2, CPNE9, IFT172, GUCD1, PCDHGA5, KDM1B, ARPC1B, TXLNB, SPIDR, DMPK, CEP120,
MCM6, MYCBP, FNDC7, AQP5, CHAMP1, WDR24, PTDSS2, C1QTNF9B, MYL3, UGT3A2, SBDS, HAUS7, NPHS2, CCN2, ARHGAP44, NINJ2, CMTM2, GPX2, PTPN7, TFPI2, EPHA1, KCNIP4, SPRN, RIPOR2, SLC22A13,
TSR3, GNPTG, MEF2B, SBSN, OR51D1, TUFM, TSPAN9, DEFB110, CBY2, SLC30A5, CERS4, SRGN, PRKD2, MSANTD1, PMP22, CCDC9B, CA4, CPPED1, CCDC32, NOC3L, OR10H3, CALB1, CRYZL1, RGS18, ZNF263,
SMCO2, PDCL2, RABL6, TNFSF10, HCLS1, POLR1A, CYP21A2, OR52B2, NPPC, SLC25A21, PRKCSH, CHRM4, OR2F2, JPH2, CD19, GPHA2, TUT1, PROC, TFF3, TPI1, ENTPD3, SPATA31H1, DDX51, NOC4L, ENDOG,
ASGR1, MIER3, TNFRSF4, MYZAP, EVX1, ZNF354C, C5AR2, DENND3, GLT6D1, CA8, TMED7, FIBCD1, TSNAX, DTNBP1, BCL7A, SPICE1, TSSK1B, FAM124A, CA5A, EFCAB14, MAPKBP1, ANO1, MRPS18B, CYP19A1, GRAPL,
ADAMTS16, SLC5A11, TAFA1, STK24, CDH26, INTS14, IL24, SUSD1, CYP4F3, IL2RG, IL15RA, ADH7, WIF1, CLDN17, GPRASP2, CYB5B, PTPRA, GPATCH4, WDR64, NCOA4, NAALADL1, PRR30, MS4A13, FSIP1, FNDC5,
TRPM4, ZDHHC9, GPATCH2, DEGS2, PIN4, FMNL3, HNF1A, HSPA8, IRS4, TIMP4, PCDHB3, SCARB1, LMNB1, RSL24D1, KLHDC9, CNNM2, MYADML2, FUT7, XRCC5, DNAJC22, SLFN11, AARD, CAV3, SCG2, KCNMB3,
LRRC32, PLEKHH2, CSF2RA, TAF7L, LIX1, PIK3R6, RPS6KL1, TDRD12, MYOG, GBP2, TSSC4, RIPOR1, TMEM64, CD8A, GFI1, RHOF, TMEM217, HIC2, CCM2L, UBAP2, LINC02268, STX16, SEMA6D, MED20, CHD9NB,
CARNMT1, NDRG3, NPDC1, RTP4, CRISPLD2, GSDMC, TPX2, TEX15, TUBB4A, BOK, SLC38A5, CYP1A2, IST1, XCR1, TBC1D17, AKT1S1, LYPLAL1, KLHL6, AP2M1, ADAM11, RIMS4, IFNL2, CTLA4, LRRC52, SRPX2,
LATS2, FAM3B, ZNF385C, GUCA2B, CLEC11A, POU5F2, TRAPPC5, PCDH10, ZNF713, HAUS2, TECR, MLC1, DPP10, TH, TMEM81, TECPR1, CTSE, CCDC30, MOXD1, CCDC190, SPATS2L, SMC4, MUC17, SNX30, HECTD4,
FUNDC1, TRIM68, TMEM183A, ZFYVE1, PTPRC, FFAR2, LDHC, ESYT1, KLF4, AFAP1L1, SLCO1B1, MIER2, RHOJ, HORMAD1, ZNF512, OCEL1, SFT2D1, LGALS8, RAB22A, PHF19, COMTD1, HNMT, LRTM1, RNF224, SLC22A2,
SAA4, DYNC1I2, PRR33, NDUFB10, RPEL1, NME5, F13B, DHCR7, ENO1, OR8D1, RILPL2, SLC16A4, OR9Q1, ATP1A2, NOSTRIN, IRAK1BP1, GNA12, PDE9A, UGT2A3, WT1, SNX1, CIAO2A, PUS3, AADAC, EPHX1,
NDUFAF1, EHBP1, LYPLA1, SLC25A3, DPH6, MTMR3, ATP6V0E1, DCAF11, SUPT16H, LIME1, RSPH1, OR14J1, SYS1, M1AP, VASH1, HOXD8, ATP5F1E, MCFD2, SP7, HNRNPF, SPATA1, GNG5, MIURF, MINPP1, ZC2HC1B,
GALNT5, TUBA1C, IL34, SYPL1, LRRC74B, MYOCD, FDPS, RPLP2, KCND1, OPN1MW3, BLVRA, FGF4, GMPR2, KMT5B, ATP13A3, PTDSS1, MTERF3, MINK1, ZNF503, ANO8, SLITRK2, GLRX, RBM22, PDXK, PLA2G4D,
CERT1, DHRS2, MAB21L4, OSCP1, KBTBD12, GCSH, POMC, IZUMO1R, MRPL11, FDX1, EPCAM, MRO, SPTLC3, ZC3H12A, NUDT17, XKR7, SLC6A18, CHST2, OR5T3, TROAP, FAM110C, CHST14, CITED2, FAM246A, TMEM259,
EMC10, PRRC2A, FCAMR, SEPTIN3, SRP14, MRPS26, GAL3ST3, ECRG4, INCA1, RAD18, RPS6KA3, SPRR4, ABHD3, SLC50A1, TRMU, CD59, CSTPP1, TBC1D25, PCYT2, THSD7A, CXXC5, PARN, IL18BP, PRDM11, CDC20B
